GO term: ankyrin binding
Species: Danio rerio
Database: Gene Ontology annotations
Description: Binding to ankyrin, a 200 kDa cytoskeletal protein that attaches other cytoskeletal proteins to integral membrane proteins.
Identifier: GO:0030506
Parent terms: is a cytoskeletal protein binding
Aspect: molecular function
Evidence codes: IBA biological aspect of ancestor

Genes annotated directly (1):
- plecb (plectin b): enables, IBA
